# MP:0009335 decreased splenocyte proliferation

Organism: Mus musculus
Source: Enrichr library MGI Mammalian Phenotype 2017
Set type: genes associated with a phenotype

Genes (16):
- Aire (autoimmune regulator)
- Bmi1 (Bmi1 proto-oncogene, polycomb ring finger)
- Cbx2 (chromobox 2)
- Ccr2 (C-C motif chemokine receptor 2)
- Cd247 (CD247 antigen)
- Chi3l1 (chitinase 3 like 1)
- Crlf2 (cytokine receptor-like factor 2)
- Ctc1 (CTS telomere maintenance complex component 1)
- Cxcl10 (C-X-C motif chemokine ligand 10)
- Il2 (interleukin 2)
- Mtor (mechanistic target of rapamycin kinase)
- Ntan1 (N-terminal Asn amidase)
- Prkcq (protein kinase C, theta)
- Ticam1 (TIR domain containing adaptor molecule 1)
- Tlr2 (toll-like receptor 2)
- Tlr7 (toll-like receptor 7)
